alpha thalassemia
Homo sapiens, Alliance of Genome Resources disease annotations

A thalassemia involving the genes HBA1and HBA2 hemoglobin genes.

Identifier: DOID:1099
Synonyms: alpha thalassaemia; alpha-thalassemia and related diseases; alpha-Thalassemias; A-Thalassemia
Parent terms: is a thalassemia
Child terms with annotated genes: alpha thalassemia-X-linked intellectual disability syndrome (1); hemoglobin H disease (2); alpha-thalassemia myelodysplasia syndrome (1); Hydrops Fetalis (4)
Evidence codes: IAGP association of genotype and phenotype; IDA direct assay; IEA electronic annotation; IEP expression pattern

Associated genes (7):
- SFTPA1 (surfactant protein A1): marker, IEP PMID:7590701
- ALB (albumin): marker, IEP PMID:17195148
- HP (haptoglobin): marker, IEP PMID:16760505
- HBB (hemoglobin subunit beta): implicated, IAGP PMID:14555303
- HBA2 (hemoglobin subunit alpha 2): implicated, IAGP PMID:9604545; IAGP PMID:6490612; IAGP PMID:4006915; 3 more | implicated via orthology, IEA based on Hba-a1 (Rno) | marker, IEP PMID:4044827
- HBA1 (hemoglobin subunit alpha 1): implicated via orthology, IEA based on Hba-a1 (Rno) | implicated, IAGP | marker, IEP PMID:4044827
- GPX1 (glutathione peroxidase 1): implicated, IDA PMID:24577940

Further genes annotated to more specific terms (5):
- ATRX (ATRX chromatin remodeler)
- EPHB4 (EPH receptor B4)
- LBR (lamin B receptor)
- MDFIC (MyoD family inhibitor domain containing)
- PIEZO1 (piezo type mechanosensitive ion channel component 1 (Er blood group))
